Organism: Homo sapiens
Source: DSigDB
Evidence: PubChem bioassay activity

Targets (2):
- AR (androgen receptor): AR Potency (uM) 28.3743 uM; Potency 30.6379 uM
- NR1I2 (nuclear receptor subfamily 1 group I member 2): Potency 31.6228 uM

Compound: Dimethomorph
